PMC11558691-tables5_bbae592.xlsx-STAT3-Genes_STAT3
Homo sapiens, Harmonizome dataset Rummagene Transcription Factor Associations 2026

Study: PMC11558691
Set type: transcription factor
Association: gene-transcription factor associations from automated text-mining of biomedical literature
Measurement: association by text-mining

Genes (16):
ABCC4, ACAP1, B4GALT4, CACNA1E, CAPN11, CCKBR, CD4, CDKN2A, CLCF1, COL6A2, CPB1, ECEL1, MLKL, PTGER2, SLC38A4, STMN2
